Organism: Homo sapiens
Source: miEAA, GO Annotations indirect mature

microRNAs (13):
- hsa-miR-4709-3p
- hsa-miR-7850-5p
- hsa-miR-3188
- hsa-miR-7162-5p
- hsa-miR-143-3p
- hsa-miR-4520-2-3p
- hsa-miR-4770
- hsa-miR-6088
- hsa-miR-4520-3p
- hsa-miR-335-5p
- hsa-miR-516a-3p
- hsa-miR-516b-3p
- hsa-miR-4529-3p

microRNA set: gamma-aminobutyric acid metabolic process (GO:0009448)
